Organism: Homo sapiens
Source: Harmonizome dataset PFOCR Pathway Figure Associations 2024
Set type: pathway
Association: protein-pathway associations extracted from figures in published literature
Measurement: association by literature curation

Genes (10):
CAMKK2, DEPTOR, FOXO1, FOXO3, MLST8, MTOR, PDK1, RHEB, TSC1, TSC2

Set: PMC10239924__F1
Raptor in lymphocytes differentiation and function (Pathway Figure Optical Character Recognition, )
Study: PMC10239924
Link: https://pfocr.wikipathways.org/figures/PMC10239924__F1.html
